Mouse 149 L2 IT PAR
Mus musculus, Enrichr library Allen Brain Atlas 10x scRNA 2021

Set type: marker genes of a cell type
Resource: https://portal.brain-map.org/

Up-regulated or higher (33):
- 4930509J09Rik (RIKEN cDNA 4930509J09 gene)
- Ak3 (adenylate kinase 3)
- Akap5 (A kinase anchor protein 5)
- Bcl9 (B cell CLL/lymphoma 9)
- Carmil3 (capping protein regulator and myosin 1 linker 3)
- Cbln1os (cerebellin 1 precursor protein opposite strand)
- Cux1 (cut-like homeobox 1)
- Dbp (D site albumin promoter binding protein)
- Efnb2 (ephrin B2)
- Fndc4 (fibronectin type III domain containing 4)
- Focad (focadhesin)
- Gm34466 (predicted gene, 34466)
- Gpr26 (G protein-coupled receptor 26)
- Kif6 (kinesin family member 6)
- Lhx2 (LIM homeobox protein 2)
- Lnpk (lunapark, ER junction formation factor)
- P3h2 (prolyl 3-hydroxylase 2)
- Phip (pleckstrin homology domain interacting protein)
- Prkar2b (protein kinase, cAMP dependent regulatory, type II beta)
- Rab3ip (RAB3A interacting protein)
- Rb1 (RB transcriptional corepressor 1)
- Ryk (receptor-like tyrosine kinase)
- Septin9 (septin 9)
- Shoc2 (Shoc2, leucine rich repeat scaffold protein)
- Slc16a7 (solute carrier family 16 (monocarboxylic acid transporters), member 7)
- Slit1 (slit guidance ligand 1)
- Slitrk1 (SLIT and NTRK-like family, member 1)
- Sox11 (SRY (sex determining region Y)-box 11)
- Tmed7 (transmembrane p24 trafficking protein 7)
- Tmem158 (transmembrane protein 158)
- Tmem255a (transmembrane protein 255A)
- Trps1 (transcriptional repressor GATA binding 1)
- Wfs1 (wolframin ER transmembrane glycoprotein)

Down-regulated or lower (19):
- Ntm (neurotrimin)
- Robo1 (roundabout guidance receptor 1)
- Eno2 (enolase 2, gamma neuronal)
- Tnr (tenascin R)
- Peg3 (paternally expressed 3)
- Dscam (DS cell adhesion molecule)
- Robo2 (roundabout guidance receptor 2)
- Slc2a13 (solute carrier family 2 (facilitated glucose transporter), member 13)
- Cacna1d (calcium channel, voltage-dependent, L type, alpha 1D subunit)
- Tspan5 (tetraspanin 5)
- Dnm3 (dynamin 3)
- Snca (synuclein, alpha)
- Nrn1 (neuritin 1)
- Frmd5 (FERM domain containing 5)
- Gpr158 (G protein-coupled receptor 158)
- Nfib (nuclear factor I/B)
- Ablim1 (actin-binding LIM protein 1)
- Ppm1h (protein phosphatase 1H (PP2C domain containing))
- Nmt2 (N-myristoyltransferase 2)
